Organism: Homo sapiens
Source: miEAA, NPInter mature

microRNAs (1):
hsa-miR-615-3p

microRNA set: ZNF837
